thrombotic thrombocytopenic purpura
Caenorhabditis elegans, Alliance of Genome Resources disease annotations

An acquired, congenital, or familial disorder caused by PLATELET AGGREGATION with THROMBOSIS in terminal arterioles and capillaries. Clinical features include THROMBOCYTOPENIA; HEMOLYTIC ANEMIA; AZOTEMIA; FEVER; and thrombotic microangiopathy. The classical form also includes neurological symptoms and end-organ damage, such as RENAL FAILURE.

Identifier: DOID:10772
Synonyms: congenital microangiopathic hemolytic anemia; congenital thrombotic thrombocytopenic purpura; deficiency of Upshaw factor; familial thrombotic microangiopathy; Familial Thrombotic Thrombocytopenia Purpura; Familial Thrombotic Thrombocytopenic Purpura
Parent terms: is a thrombophilia; is a Thrombocytopenic Purpura
Evidence codes: IEA electronic annotation

Associated genes (9):
- mlt-11 (Papilin): marker via orthology, IEA based on TFPI (Hsa)
- scav-1 (SCAVenger receptor (CD36 family) related): marker via orthology, IEA based on CD36 (Hsa)
- scav-2 (SCAVenger receptor (CD36 family) related): marker via orthology, IEA based on CD36 (Hsa)
- scav-3 (Sensory neuron membrane protein 2): marker via orthology, IEA based on CD36 (Hsa)
- scav-4 (SCAVenger receptor (CD36 family) related): marker via orthology, IEA based on CD36 (Hsa)
- scav-5 (SCAVenger receptor (CD36 family) related): marker via orthology, IEA based on CD36 (Hsa)
- scav-6 (SCAVenger receptor (CD36 family) related): marker via orthology, IEA based on CD36 (Hsa)
- tag-290 (BPTI/Kunitz inhibitor domain-containing protein): marker via orthology, IEA based on TFPI (Hsa)
- Y55F3BR.2 (BPTI/Kunitz inhibitor domain-containing protein;EB domain-containing protein): marker via orthology, IEA based on TFPI (Hsa)
